Organism: Homo sapiens
Source: SynGO expert annotations, shown on human orthologs

Genes annotated directly (7):
- SYNGAP1 (synaptic Ras GTPase activating protein 1): (Cultured neurons, Cell-free system, RNAi / shRNA, Over-expression, Antibody, Confocal, Microscopy, Protein-protein interaction) PMID 27565345
- ADGRL3 (adhesion G protein-coupled receptor L3): (Intact tissue, Cultured neurons, Genetic transformation, Antibody, Confocal) PMID 30792275
- OPHN1 (oligophrenin 1): (Intact tissue, Cultured neurons, RNAi / shRNA, Over-expression, Antagonist / agonist, Confocal, Whole-cell patch clamp, Optical physiology) PMID 24966368
- ITGB1 (integrin subunit beta 1): (Cultured neurons, Antagonist / agonist, Fluorescence recovery after photobleaching) PMID 20935643
- CADM1 (cell adhesion molecule 1): (Intact tissue, Genetic transformation, Electron Microscopy, Confocal, Electrophysiology) PMID 21145003
- HSPA8 (heat shock protein family A (Hsp70) member 8): (Cultured neurons, Over-expression, Antagonist / agonist, Confocal) PMID 21209184
- ITGB3 (integrin subunit beta 3): (Cultured neurons, Antagonist / agonist, Fluorescence recovery after photobleaching) PMID 20935643

Further genes annotated to more specific terms (6):
- ARF6 (ARF GTPase 6)
- CSMD2 (CUB and Sushi multiple domains 2)
- DGKZ (diacylglycerol kinase zeta)
- PRICKLE1 (prickle planar cell polarity protein 1)
- PRICKLE2 (prickle planar cell polarity protein 2)
- PSD (pleckstrin and Sec7 domain containing)

Synaptic term: maintenance of postsynaptic specialization structure
Identifier: GO:0098880
Parent terms: under maintenance of synapse structure
Child terms with annotated genes: maintenance of postsynaptic density structure (6)
